cellular response to hyperoxia
Macaca mulatta, Gene Ontology annotations

Any process that results in a change in state or activity of a cell (in terms of movement, secretion, enzyme production, gene expression, etc.) as a result of a stimulus indicating increased oxygen tension.

Identifier: GO:0071455
Synonyms: cellular response to hyperoxic stress; cellular response to increased oxygen tension
Parent terms: is a cellular response to increased oxygen levels; is a response to hyperoxia; is a cellular response to chemical stress
Aspect: biological process
Evidence codes: IEA electronic annotation

Genes annotated directly (2):
- FOXO1 (forkhead box O1): involved in, IEA
- ATG7 (autophagy related 7): involved in, IEA
